Organism: Arabidopsis thaliana
Source: Gene Ontology annotations
Aspect: molecular function
Evidence codes: IBA biological aspect of ancestor; IDA direct assay; IEA electronic annotation; ISS sequence or structural similarity

Genes annotated directly (17):
- AT3G61680 (alpha/beta-Hydrolases superfamily protein): enables, IDA PMID:28687655; IEA; IBA
- AT1G02660 (alpha/beta-Hydrolases superfamily protein): enables, IEA; IBA
- AT2G31100 (alpha/beta-Hydrolases superfamily protein): enables, IEA; ISS
- DLAH (alpha/beta-Hydrolases superfamily protein): enables, IDA PMID:21856645; IEA
- DGL (alpha/beta-Hydrolases superfamily protein): enables, IDA PMID:18267087; IEA; IBA
- AT2G31690 (alpha/beta-Hydrolases superfamily protein): enables, IDA PMID:19527719; IBA; IEA
- DAD1 (alpha/beta-Hydrolases superfamily protein): enables, IDA PMID:11595796; IEA
- AT1G51440 (alpha/beta-Hydrolases superfamily protein): enables, IDA PMID:19527719; IEA
- AT3G62590 (alpha/beta-Hydrolases superfamily protein): enables, IDA PMID:29666162; IEA; IBA
- AT2G42690 (alpha/beta-Hydrolases superfamily protein): enables, IDA PMID:15181214; IEA
- PLA-I{gamma}1 (alpha/beta-Hydrolases superfamily protein): enables, IDA PMID:19527719; IEA
- AT2G30550 (alpha/beta-Hydrolases superfamily protein): enables, IDA PMID:19527719; IEA
- DSEL (alpha/beta-Hydrolases superfamily protein): enables, IDA PMID:21477884; IEA
- SGR2 (shoot gravitropism 2 (SGR2)): enables, ISS PMID:11826298
- AT1G06250 (alpha/beta-Hydrolases superfamily protein): enables, IEA; ISS
- LCAT3 (lecithin:cholesterol acyltransferase 3): enables, IEA
- PLA-I{beta]2 (alpha/beta-Hydrolases superfamily protein): enables, IDA PMID:19527719; IEA

GO term: glycerophospholipid phospholipase A1 activity
Catalysis of the reaction: a 1,2-diacyl-sn-glycero-3-phospholipid + H2O = a 2-acyl-sn-glycero-3-phospholipid + a fatty acid + H+. Note that the substrate has a diacyl group attached to the glycerol group.
Identifier: GO:0008970
Parent terms: is a A1-type glycerophospholipase activity
